Organism: Homo sapiens
Source: ChEA3 tissue library, innate immunity
Content: genes co-expressed with the factor in samples of this tissue

Co-expressed genes (300):
AC092106.1, ZNF616, PMP2, EEF1AKMT2, UBA52P7, TBC1D5, RNF123, MTMR8, BRCC3, BEND3P1, PRUNE1, RTTN, HMGN1P8, EXOC2, RP11-640N20.1, PCDHGC5, IGLV3-1, C9orf43, CTC-505O3.1, PRSS2, RP11-652G5.2, AGGF1P10, IGLV3-12, KIF4CP, CTB-2L9.1,
RP11-59H7.1, HHIPL1, LIN9, CTD-3093B17.2, RP11-348M3.6, OR4K2, RP11-552J9.1, XTBD1P2, MTCO1P56, RP11-73M18.11, TEX13D, RP11-451O13.1, PRSS1, CADPS2, RP3-455H14.1, RP11-363I22.3, AC013470.8, RP11-804F13.2, RPL17P37, MMS19, PGM5P4, HMGN1P10, PALB2, CABP5, DSCAML1,
DMRTC2, TRIM62, RP3-472M2.2, BCL6B, RP11-266L9.3, AKAP10, AL356289.1, FAM194C, HNF1B, ZNF138, RP11-755J8.1, WDR5B, SMIM15, RPL13AP23, SH2D6, RP11-289I10.2, PRDM12, UBE2D3P2, RP11-1012A1.4, ZNF382, RP11-212P7.1, BMS1P7, RP11-38C17.1, SULT2B1, MAST3,
SLC25A42, RP11-401N16.2, RP11-98J23.1, KRT42P, RP11-255H23.2, DUX4L19, RP11-175P13.3, EEF1B2P1, KRT18P41, CYP3A7, SLC6A16, RP11-167N24.3, RP11-613M5.2, TARS2, TDP1, MRPL53P1, KLHL11, RP11-114F3.2, CHIAP2, AC005300.5, LBHD1, G6PC2, RP11-345J4.6, POM121L1P, GPR75,
MRPS21P9, RP11-6B6.3, NCBP1, CH17-125A10.1, ECT2L, DUSP12, EGF, RPS18P12, RHOT1, PPP1R3E, FOXO1, PRSS55, TBC1D27P, CREB1, IGHV3-74, RP11-192C21.1, GYPE, PCDHGB2, ENPP3, TERF1, TMEM168, ABHD10, ZNF573, PTER, DOC2GP,
WDR70, KLHDC1, PIK3C2A, APOM, ITSN2, RP11-727F15.14, ZNF570, PRAMENP, IGHJ6, STPG2, TFCP2, VPS13B, AC105339.1, PABPC1P1, MKX, ZSCAN22, RPL30P14, DNAJB7, COL4A4, ESCO1, PIGO, HIF1AN, WDR36, RP11-848P1.9, ADCY10,
C16orf82, MTRNR2L5, SPDYE9, DDX20, CUZD1, SULT1C5P, MSH3, HNRNPA1P3, ZNF681, ZNF680, AC006987.4, SPDYE11, ZNF280D, EVI5, NUP43, UBE4A, APOBEC3C, H1-12P, TMPRSS7, KBTBD3, UBR7, USP21, COG5, KCNQ5, MPIG6B,
RBM45, CCDC148, VWA2, RP11-701H24.9, ZCWPW2, UBXN2B, ANGPTL1, KRABD5, NUDT7, CCDC28A-AS1, LRRC56, ZCWPW1, POMT1, PASK, IGLC5, RP11-102M11.1, NEURL1, ANKZF1, KIZ, IGSF9B, NEK4, PRKAR1A, LSM12P1, MAP4K1, NPHP3,
ZNF552, RP11-333E13.2, PFN4, SAXO5, MIS18BP1, KPNA6, GLUD1P3, BEST3, DUSP8P5, THBS3, DUX4, ADAMTSL2, RP11-345P4.6, GIT2, BNIP3P37, PRKACB, WFDC12, DHX9, MGAT4EP, RP11-791G16.2, ZNF420, PATE4, GATAD1, CTA-276O3.4, RP11-638I2.10,
FADS6, EGFL6, DOP1A, BBS12, CTD-3138B18.4, ACYP1, RP6-218J18.2, ADH6, CLOCK, FUT6, NPM1P17, ASZ1, MED21, TBCK, RNF216, GSTCD, LMBR1, RCC1, FBXO8, RBPMS, RETREG2, SLC47A2, PEX1, SLC9A6, CD300LD,
ORMDL3, UBE2G1, ZNF217, UBR1, PDZK1, RP11-1023L17.1, LAS1L, ANAPC5, ACBD6, JPH3, RPL7AP26, HP1BP3, MEF2C, RFTN1P1, UBE2Q2P2, ATG2B, RBM4B, CMTR2, RGS22, FAAHP1, RADX, SLC25A38, GLB1L3, SLC35E2A, HEATR5B,
RP11-778D9.4, PTPRVP, IGDCC3, C6orf89, ZFAND4, RP3-449O17.1, FRYL, ASB15, PLPP6, NDUFS1, PEX11A, LNPEP, SERPINB11, ZNF215, IQCC, RP11-33B1.1, RP5-864K19.6, TMEM232, PPIP5K2, ARB2A, SH2D3C, BLOC1S5, CCDC13, TOR1AIP1, PCDHB9

Transcription factor: ZBTB14 (zinc finger and BTB domain containing 14)
